# PMC7924267-media-8.xlsx-CTA Syto13 Alveolar up-Unnamed 0

Organism: Homo sapiens
Source: Enrichr library Rummagene signatures
Set type: gene sets mined from supplementary tables of open-access papers
Resource: https://rummagene.com/

Labelled up (199):
APOL6, AQP5, ATOX1, AURKB, BLVRA, BST2, C2, C4A, C4B, C4B_2, CBLC, CC2D1B, CCL19, CCL5, CCL8, CD276, CD38, CD79B, CD8A, CDC25B, CDK1, CEACAM1, CEACAM5, CEACAM6, CEACAM7,
CFB, COL1A1, COL1A2, COL3A1, COL5A1, COL5A2, COL6A3, COMP, COX5B, COX6B1, CRABP2, CREB3L1, CTSH, CTSL, CTSV, CTSW, CXCL10, CXCL11, CXCL12, CXCL9, DDB2, DGLUCY, DHX58, DTX3L, EIF2AK2,
GBP1, GBP2, GBP3, GPT, GZMA, GZMB, GZMH, H2AX, H3C13, H3C14, H3C15, H3C2, HAMP, HERC6, HLA-DQA1, HLA-DQA2, HLA-DRB1, HLA-DRB3, HLA-DRB4, HLA-DRB5, HMGA2, ID1, IDH1, IDH2, IDO1,
IFI27, IFI27L1, IFI27L2, IFI35, IFIH1, IFIT2, IFIT3, IFITM1, IFITM3, IFNL1, IFNL2, IFNL3, IKBKE, IL10RB, IL1R2, IRF7, IRF9, ISG15, KRT18, KYAT1, LAG3, LAIR1, LAIR2, LGALS9, LGALS9B,
LGALS9C, LILRA1, LILRA2, LILRA3, LILRA4, LILRA6, LILRB1, LILRB2, LILRB5, LY6E, MAGEA1, MAGEA10, MAGEA11, MAGEA12, MAGEA2, MAGEA2B, MAGEA3, MAGEA4, MAGEA6, MAGEA8, MAGEA9, MAGEA9B, MCM4, MCM5, MNDA,
MUC2, MUC5AC, MX1, MX2, MYBL2, NDUFA12, NDUFA3, NDUFB1, NDUFB7, NDUFS7, NKG7, NLRC5, NPM2, OAS1, OAS2, OAS3, OASL, OLFML2B, PARP12, PARP9, PCNA, PDPN, PHGDH, PLA2G4C, PLK1,
PML, PRF1, PSAT1, PSG1, PSG3, PSG4, PSG6, PSG7, PSG8, PSG9, PSMB10, PSMB8, PSMB9, PSPH, PYHIN1, RAC3, RFC4, RIGI, RIPK1, RRM2, RSAD2, SAA1, SAA2, SFN, SIGLEC1,
SIGLEC24P, SIGLECL1, SKP2, SLC25A1, SNAI2, SOCS1, SPP1, STAT1, STAT2, SYK, TAP1, TAP2, TAPBP, TDO2, THY1, TLR2, TNFRSF13B, TNFSF13B, TOP2A, TP63, TRIM21, TXN2, TYMP, UBA7

Study: PMC7924267
